actin body
Nakaseomyces glabratus CBS 138, Gene Ontology annotations

An amorphous cytoskeletal structure consisting of aggregated actin filaments and associated proteins (including fibrin and capping protein) in which there is little or no actin filament turnover. In yeast (S. pombe and S. cerevisiae) these are found only in quiescent cells and are thought to serve as a reserve store of actin.

Identifier: GO:0099079
Parent terms: is a cellular anatomical structure; part of actin cytoskeleton
Aspect: cellular component
Evidence codes: IEA electronic annotation

Genes annotated directly (2):
- CAGL0B02035g: located in, IEA
- CAP2 (F-actin-capping protein subunit beta): located in, IEA
